Relations of Homo sapiens METTL21C in curated interaction databases, through Pathway Commons

METTL21C interacts with BCKDK (IntAct/BioGRID) [PMID 26186194, 28514442, 33961781]; BPIFC (BioGRID) [PMID 33961781]; CARM1 (BioGRID) [PMID 23349634]; CCDC88A (BioGRID) [PMID 23349634]; CCT3 (BioGRID) [PMID 23349634]; CLTCL1 (BioGRID) [PMID 33961781]; DYNC1H1 (BioGRID) [PMID 23349634]; ELOC (IntAct/BioGRID) [PMID 25416956, 31515488, 32296183]; GTF3C4 (BioGRID) [PMID 23349634]; HSPA1L (BioGRID) [PMID 23349634]; HSPA5 (BioGRID) [PMID 23349634]; HSPA8 (BioGRID) [PMID 23349634]; KDM1A (BioGRID) [PMID 23349634]; MAD1L1 (BioGRID) [PMID 23349634]; METTL21A (BioGRID) [PMID 23349634]; TUBB2A (BioGRID) [PMID 23349634]; TUBGCP2 (BioGRID) [PMID 23349634]; UBB (BioGRID) [PMID 23349634]; UBC (BioGRID) [PMID 23349634].